# LIN28A

Organism: Homo sapiens
Source: miEAA, miRTarBase mature

microRNAs (12):
hsa-let-7a-3p, hsa-let-7a-5p, hsa-let-7b-5p, hsa-let-7e-5p, hsa-miR-107, hsa-miR-124-3p, hsa-miR-125a-5p, hsa-miR-125b-5p, hsa-miR-128-3p, hsa-miR-26b-5p, hsa-miR-335-5p, hsa-miR-370-3p
